Organism: Homo sapiens
Source: Harmonizome dataset Pathway Commons Protein-Protein Interactions
Set type: interacting protein
Association: protein-protein associations from low-throughput or high-throughput protein-protein interaction data
Measurement: association by data aggregation

Genes (2):
- RPL14 (ribosomal protein L14)
- DIDO1 (death inducer-obliterator 1)

Set: KCNK4
potassium channel, two pore domain subfamily K, member 4. Potassium channels play a role in many cellular processes including maintenance of the action potential, muscle contraction, hormone secretion, osmotic regulation, and ion flow. This gene encodes one of the members of the superfamily of potassium channel proteins containing two pore-forming P domains. The encoded protein homodimerizes and functions as an outwardly rectifying channel. It is expressed primarily in neural tissues and is stimulated by membrane stretch and polyunsaturated fatty acids. [provided by RefSeq, Jul 2008] (NCBI Entrez Gene Database, 50801)
Link: http://www.ncbi.nlm.nih.gov/gene/50801
